rnf43
Homo sapiens, Harmonizome dataset GeneRIF Biological Term Annotations

ring finger protein 43. The protein encoded by this gene is a RING-type E3 ubiquitin ligase and is predicted to contain a transmembrane domain, a protease-associated domain, an ectodomain, and a cytoplasmic RING domain. This protein is thought to negatively regulate Wnt signaling, and expression of this gene results in an increase in ubiquitination of frizzled receptors, an alteration in their subcellular distribution, resulting in reduced surface levels of these receptors. Mutations in this gene have been reported in multiple tumor cells, including colorectal and endometrial cancers. Alternative splicing results in multiple transcript variants encoding different isoforms. [provided by RefSeq, Mar 2015] (NCBI Entrez Gene Database, 54894)

Set type: biological term
Association: gene-biological term associations from literature-supported statements describing functions of genes
Measurement: association by literature curation

Genes (7):
- SFPQ (splicing factor proline and glutamine rich)
- RNF43 (ring finger protein 43)
- ZNRF3 (zinc and ring finger 3)
- NONO (non-POU domain containing octamer binding)
- TP53 (tumor protein p53)
- AKAP8L (A-kinase anchoring protein 8 like)
- HECW1 (HECT, C2 and WW domain containing E3 ubiquitin protein ligase 1)
